Organism: Homo sapiens
Source: Enrichr library Jensen COMPARTMENTS
Set type: proteins located in a subcellular compartment
Resource: http://compartments.jensenlab.org/

Genes (257):
FADD, VDAC2, CASP8, RET, DAPK3, CAVIN2, KCNE1, EFHD2, UNC5B, DPP4, CAVIN3, ADCYAP1R1, KRAS, P2RY12, ARID3C, CARD11, PGK1, ADAM17, CRB2, MALL, ACE2, CSK, PTPRC, S1PR1, RIT2,
CD226, GNAI3, LRP8, EEF2, STAT6, SMPD2, ABCA1, INPP5D, STOML3, PRKAR2A, SDC4, EPHB1, DAG1, TNF, ITGA1, CORO1C, SLC6A3, CD14, PIKFYVE, LIPE, TNR, RFTN2, LRRK2, LAMTOR2, ATP2B1,
SLC2A4, RGMB, LAT2, OPRD1, PRKAR1A, CDH15, TRPC5, SERPINH1, AKAP6, KCNE3, NOS1, TRADD, LAT, PTGS2, SLC6A4, CD55, ATP1B1, CXADR, KCNMA1, CDH13, TLR1, LRP4, LAMTOR1, ITGB1, FURIN,
MAPK1, STOML2, ANK2, NHERF1, CASP3, DLG1, VDAC1, DLL1, IKBKB, PACSIN2, LAMTOR4, CTSD, GNAI1, ATP1A1, ITLN1, HTR2A, TGFBR1, ATP2B4, CFLAR, MYO1D, EDNRB, LTB4R, CTNNB1, P2RX3, PDZK1,
CAV2, MYOF, HMOX1, F2R, ANXA13, CD36, PPT1, CRIPTO, STX12, DLC1, STOM, CBLC, ERLIN2, SLC6A2, CAPN2, FLOT1, SLC22A6, BSG, BCL10, CAV3, MYADM, HYAL2, HK1, TLR6, PARK7,
TNFRSF1A, ADCY1, SCARB1, THY1, BIRC3, CAV1, GNAI2, KCND2, CBL, PODXL, BIRC2, LDHB, FLOT2, SMURF2, HPSE, POPDC1, CDH2, TRPM8, RTN4RL2, GPRC5B, TRAF2, SCN5A, KIF18A, PSEN1, SYNJ2,
CBLB, KDR, BST2, GPM6B, RFTN1, SGCA, KIRREL1, JAK2, DMD, IQGAP1, FASLG, KCNA5, PLLP, CD79A, PRKAR2B, EFNA5, GPC1, CLN3, ARID3A, PRNP, GHSR, MAPK3, ATP1B3, RHOQ, SORBS1,
RTN4RL1, PTGIS, RAP2B, FAIM2, ATP1A2, HDAC6, FAS, TRPC4, LCP2, RAB5A, CLIP3, TEK, RANGRF, LAMTOR5, CD1A, NTSR1, SLC34A1, ADCY2, MYO1C, EFNB1, CDH1, TLR2, HCK, SPRED1, CNR1,
KCNA3, PI4K2A, VCL, SLC9A1, EZR, OPRM1, ADGRG1, BTK, ICAM1, EMP2, P2RX1, SLC2A1, INSR, CD4, BACE1, GRIP1, NOS3, GJA1, UNC5A, CNTN1, NPHS2, SRC, MLC1, RGS19, LCK,
NPC1, PTCH1, KCNQ1, EHD2, PPP2R1B, MAL, SULF1, PRKCZ, SHH, LAMTOR3, TNFRSF1B, PTK2B, APP, RIPK1, NFAM1, CAVIN1, ABCB4, SDCBP, EGFR, PAG1, MYO1A, CTNNA1, IRS1, CD48, ANGPT1,
PLSCR1, SELE, PLVAP, LYN, PRKACA, TGFBR2, OLR1

Gene list: Membrane microdomain
